Gene set: TEF-1 (part 1 of 4)
Species: Homo sapiens
Database: Harmonizome dataset MotifMap Predicted Transcription Factor Targets
Description: TEA domain family member 1 (SV40 transcriptional enhancer factor). This gene encodes a ubiquitous transcriptional enhancer factor that is a member of the TEA/ATTS domain family. This protein directs the transactivation of a wide variety of genes and, in placental cells, also acts as a transcriptional repressor. Mutations in this gene cause Sveinsson's chorioretinal atrophy. Additional transcript variants have been described but their full-length natures have not been experimentally verified. [provided by RefSeq, May 2010] (NCBI Entrez Gene Database, 7003)
Set type: transcription factor
Association: target gene-transcription factor associations predicted using known transcription factor binding site motifs
Measurement: association by computational motif search

Genes (10923):
A1CF A2ML1 A3GALT2 A4GALT AA06 AAAS AADACL2 AAGAB AAK1 AAMDC AAMP AANAT AARD AARS1 AARSD1 AASDH AASS AATF ABAT ABCA1 ABCA12 ABCA13 ABCA15P ABCA17P ABCA2
ABCA3 ABCA4 ABCA5 ABCA6 ABCA7 ABCA8 ABCA9 ABCB1 ABCB10 ABCB11 ABCB4 ABCB5 ABCB6 ABCB7 ABCB8 ABCB9 ABCC1 ABCC10 ABCC11 ABCC12 ABCC13 ABCC2 ABCC3 ABCC4 ABCC5
ABCC5-AS1 ABCC6 ABCC6P2 ABCC8 ABCC9 ABCD2 ABCD3 ABCD4 ABCE1 ABCF1 ABCF2 ABCG1 ABCG2 ABCG4 ABCG5 ABCG8 ABHD10 ABHD11 ABHD12 ABHD12B ABHD13 ABHD14A ABHD14A-ACY1 ABHD14B ABHD16A
ABHD17C ABHD18 ABHD2 ABHD3 ABHD4 ABHD5 ABHD6 ABI2 ABI3 ABI3BP ABITRAM ABL1 ABL2 ABLIM1 ABLIM2 ABLIM3 ABR ABRA ABRAXAS1 ABT1 ABTB1 ABTB2 ABTB3 ACAA1 ACACA
ACACB ACAD10 ACAD11 ACAD8 ACAD9 ACADL ACADM ACADS ACADVL ACAN ACAP1 ACAP2 ACAP3 ACAT1 ACAT2 ACBD4 ACBD5 ACBD6 ACCS ACCSL ACE ACER2 ACER3 ACHE ACIN1
ACKR5 ACMSD ACO2 ACOD1 ACOT1 ACOT11 ACOT12 ACOT2 ACOT4 ACOT9 ACOX1 ACOX2 ACOXL ACP1 ACP2 ACP3 ACP4 ACP5 ACP6 ACP7 ACR ACRBP ACRV1 ACSBG1 ACSF2
ACSL3 ACSL4 ACSL5 ACSL6 ACSM1 ACSM2A ACSM2B ACSM4 ACSM5 ACSS2 ACSS3 ACTA1 ACTA2 ACTBL2 ACTG2 ACTL6A ACTL6B ACTL7A ACTL7B ACTL9 ACTMAP ACTN1 ACTN1-DT ACTN2 ACTN3
ACTN4 ACTR10 ACTR1B ACTR2 ACTR3B ACTR5 ACTR8 ACTRT1 ACTRT2 ACVR1 ACVR1B ACVR2A ACVR2B ACVRL1 ACY1 ACY3 ACYP1 ACYP2 ADA ADA2 ADAM10 ADAM11 ADAM12 ADAM17 ADAM1A
ADAM20P1 ADAM21 ADAM22 ADAM23 ADAM28 ADAM29 ADAM32 ADAM33 ADAM3A ADAM5 ADAM7 ADAM8 ADAM9 ADAMDEC1 ADAMTS1 ADAMTS10 ADAMTS12 ADAMTS13 ADAMTS14 ADAMTS15 ADAMTS16 ADAMTS17 ADAMTS18 ADAMTS19 ADAMTS20
ADAMTS3 ADAMTS4 ADAMTS5 ADAMTS6 ADAMTS7 ADAMTS8 ADAMTS9 ADAMTS9-AS2 ADAMTSL1 ADAMTSL2 ADAMTSL4 ADAMTSL5 ADAP2 ADAR ADARB1 ADARB2 ADARB2-AS1 ADAT2 ADCK1 ADCY1 ADCY10 ADCY10P1 ADCY2 ADCY4 ADCY5
ADCY6 ADCY7 ADCY8 ADCYAP1 ADCYAP1R1 ADD1 ADD2 ADD3 ADGB ADGRA1 ADGRA2 ADGRA3 ADGRB1 ADGRB2 ADGRB3 ADGRD1 ADGRD2 ADGRE2 ADGRE3 ADGRF1 ADGRF2P ADGRF3 ADGRF4 ADGRF5 ADGRG1
ADGRG3 ADGRG4 ADGRG5 ADGRG6 ADGRG7 ADGRL1 ADGRL2 ADGRL3 ADGRV1 ADH1B ADH4 ADH5 ADH6 ADH7 ADHFE1 ADIPOQ ADIPOR1 ADIPOR2 ADIRF ADISSP ADK ADNP ADNP2 ADORA1 ADORA2A
ADORA2A-AS1 ADORA2B ADORA3 ADPGK ADPGK-AS1 ADPRH ADPRM ADRA1A ADRA1B ADRA2A ADRA2B ADRB3 ADRM1 ADSL ADSS1 ADSS2 ADTRP AEBP1 AEBP2 AEN AFAP1L1 AFAP1L2 AFDN AFDN-DT AFF1
AFF2 AFF3 AFF4 AFG3L1P AFG3L2 AFM AFMID AFP AGA AGAP1 AGAP2 AGAP3 AGBL1 AGBL1-AS1 AGBL2 AGBL3 AGBL4 AGER AGL AGMO AGO1 AGO3 AGO4 AGPAT1 AGPAT3
AGPAT4 AGPAT4-IT1 AGPS AGR2 AGRP AGTPBP1 AGTR1 AGTRAP AGXT AGXT2 AHCY AHCYL1 AHCYL2 AHDC1 AHI1 AHI1-DT AHNAK AHR AHSA1 AHSG AIF1 AIF1L AIFM1 AIFM2 AIFM3
AIG1 AIMP1 AIMP2 AIP AIPL1 AIRE AJAP1 AJUBA AK2 AK3 AK4 AK5 AK7 AK8 AK9 AKAIN1 AKAP1 AKAP10 AKAP12 AKAP13 AKAP14 AKAP19 AKAP3 AKAP4 AKAP5
AKAP6 AKAP7 AKAP8L AKAP9 AKIRIN1 AKNA AKR1A1 AKR1B1 AKR1C6P AKR1D1 AKR7A2 AKR7A2P1 AKT2 AKT3 AKTIP ALAS1 ALAS2 ALB ALCAM ALDH16A1 ALDH18A1 ALDH1A1 ALDH1A2 ALDH1A3 ALDH1B1
ALDH1L1 ALDH2 ALDH3A2 ALDH3B1 ALDH3B2 ALDH5A1 ALDH8A1 ALDH9A1 ALDOA ALDOB ALG1 ALG10 ALG10B ALG11 ALG14 ALG2 ALG3 ALG6 ALG9 ALK ALKAL1 ALKAL2 ALKBH3 ALKBH5 ALKBH6
ALLC ALMS1 ALOX12 ALOX15 ALOX15B ALOX5AP ALOXE3 ALPG ALPI ALPK1 ALPK2 ALPK3 ALPL ALS2 ALS2CL ALX1 ALX3 AMACR AMBN AMBP AMD1 AMDHD1 AMELX AMER1 AMER2
AMER3 AMFR AMIGO1 AMIGO2 AMIGO3 AMMECR1L AMN1 AMOT AMOTL1 AMOTL2 AMPD1 AMPD2 AMPD3 AMPH AMTN AMY2A AMY2B AMZ1 AMZ2 AMZ2P1 ANAPC1 ANAPC10 ANAPC13 ANAPC15 ANAPC16
ANAPC2 ANAPC4 ANAPC5 ANAPC7 ANG ANGEL1 ANGPT1 ANGPT2 ANGPT4 ANGPTL1 ANGPTL2 ANGPTL3 ANGPTL4 ANGPTL5 ANGPTL6 ANGPTL7 ANGPTL8 ANHX ANK1 ANK2 ANK3 ANKAR ANKDD1A ANKEF1 ANKFN1
ANKFY1 ANKH ANKHD1 ANKHD1-EIF4EBP3 ANKIB1 ANKK1 ANKLE1 ANKMY2 ANKRA2 ANKRD1 ANKRD10 ANKRD13A ANKRD13B ANKRD13C ANKRD13D ANKRD16 ANKRD17 ANKRD2 ANKRD20A11P ANKRD20A5P ANKRD24 ANKRD27 ANKRD28 ANKRD30BP3 ANKRD33
ANKRD33B ANKRD34A ANKRD34C ANKRD35 ANKRD36BP1 ANKRD40 ANKRD40CL ANKRD42 ANKRD44 ANKRD46 ANKRD49 ANKRD52 ANKRD53 ANKRD54 ANKRD6 ANKRD63 ANKS1A ANKS1B ANKS3 ANKS4B ANKS6 ANKUB1 ANKZF1 ANLN ANO1
ANO10 ANO2 ANO3 ANO4 ANO6 ANO9 ANP32A-IT1 ANP32AP1 ANP32B ANP32CP ANP32E ANTKMT ANTXR1 ANTXR2 ANXA1 ANXA10 ANXA13 ANXA2 ANXA2P1 ANXA2P3 ANXA3 ANXA4 ANXA5 ANXA6 ANXA7
ANXA8 ANXA9 AOAH AOAH-IT1 AOC2 AOC3 AOPEP AOX1 AOX2P AP1AR AP1B1 AP1G1 AP1G2 AP1M1 AP1M2 AP1S2 AP1S3 AP2A1 AP2A2 AP2B1 AP2M1 AP3B2 AP3M2 AP3S2 AP4B1
AP4E1 AP4M1 AP4S1 AP5S1 APAF1 APBA2 APBB1 APBB2 APBB3 APC APCS APEH APEX1 APEX2 APH1A API5 APIP APLF APLP1 APLP2 APOA1 APOA2 APOA5 APOB APOBEC2
APOBEC3B APOBR APOC2 APOC3 APOD APOE APOH APOL1 APOL6 APOLD1 APP APPBP2 APPL1 APRG1 APTX AQP1 AQP10 AQP2 AQP3 AQP4-AS1 AQP5 AQP6 AQP7 AQP9 AQR
AR ARAF ARAP1 ARAP2 ARAP3 ARB2A AREG AREL1 ARF1 ARF4 ARF5 ARFGAP1 ARFGAP2 ARFGAP3 ARFGEF1 ARFGEF2 ARFGEF3 ARFIP1 ARFIP2 ARG2 ARGLU1 ARHGAP1 ARHGAP10 ARHGAP12 ARHGAP15
ARHGAP17 ARHGAP18 ARHGAP19-SLIT1 ARHGAP20 ARHGAP21 ARHGAP23 ARHGAP24 ARHGAP25 ARHGAP26 ARHGAP26-AS1 ARHGAP27 ARHGAP28 ARHGAP29 ARHGAP30 ARHGAP32 ARHGAP33 ARHGAP36 ARHGAP42 ARHGAP44 ARHGAP45 ARHGAP5-AS1 ARHGAP6 ARHGAP8 ARHGAP9 ARHGDIA
ARHGEF1 ARHGEF10 ARHGEF10L ARHGEF11 ARHGEF12 ARHGEF16 ARHGEF17 ARHGEF18 ARHGEF2 ARHGEF25 ARHGEF26 ARHGEF28 ARHGEF3 ARHGEF3-AS1 ARHGEF33 ARHGEF34P ARHGEF37 ARHGEF38 ARHGEF38-IT1 ARHGEF39 ARHGEF4 ARHGEF40 ARHGEF5 ARHGEF6 ARHGEF7
ARHGEF9 ARID1A ARID3B ARID3C ARID4A ARID4B ARID5A ARID5B ARL10 ARL11 ARL13A ARL13B ARL14EP ARL14EPL ARL15 ARL17A ARL2 ARL2-SNX15 ARL3 ARL4D ARL5A ARL5B ARL5C ARL6IP5 ARL6IP6
ARL8B ARMC1 ARMC10 ARMC12 ARMC2 ARMC3 ARMC5 ARMC6 ARMC7 ARMC8 ARMC9 ARMCX1 ARMCX2 ARMCX3 ARMCX4 ARMCX5 ARMCX6 ARMH1 ARMH3 ARMH4 ARNT ARNT2 ARPC1B ARPC2 ARPC3
ARPC4 ARPC5L ARPIN-AP3S2 ARPP21 ARR3 ARRB1 ARRB2 ARRDC1 ARRDC3-AS1 ARRDC4 ARSA ARSB ARSG ARSI ART1 ART3 ART4 ART5 ARTN ARV1 ARVCF ARX AS3MT ASAH1 ASAH2
ASAP1 ASAP1-IT1 ASAP2 ASAP3 ASB1 ASB12 ASB14 ASB15 ASB18 ASB2 ASB4 ASB6 ASB7 ASB8 ASB9 ASCC1 ASCC2 ASCC3 ASCL1 ASCL2 ASCL5 ASF1A ASGR2 ASH1L ASH2L
ASIC1 ASIC2 ASIC4 ASIC5 ASIP ASNS ASNSD1 ASPDH ASPH ASPHD1 ASPHD2 ASPM ASPNAT ASPRV1 ASPSCR1 ASRGL1 ASS1 ASTE1 ASTL ASTN1 ASTN2 ASXL3 ASZ1 ATAD2 ATAD2B
ATAD5 ATAT1 ATCAY ATE1 ATF1 ATF2 ATF3 ATF5 ATF6 ATF6B ATF7 ATF7IP ATF7IP2 ATG13 ATG2A ATG3 ATG4A ATG4B ATG4C ATG4D ATG7 ATG9A ATIC ATL1 ATL2
ATL3 ATM ATMIN ATN1 ATOH1 ATOH8 ATOSA ATOSB ATOX1 ATP10A ATP10B ATP10D ATP11A ATP11B ATP12A ATP13A2 ATP13A3 ATP13A3-DT ATP13A4 ATP13A5 ATP1A1 ATP1A2 ATP1A4 ATP1B1 ATP1B2
ATP1B3 ATP1B4 ATP2A1 ATP2A2 ATP2B1 ATP2B2 ATP2B3 ATP2B4 ATP2C1 ATP2C2 ATP4A ATP4B ATP5F1A ATP5F1B ATP5F1C ATP5F1D ATP5F1E ATP5F1EP2 ATP5IF1 ATP5MC1 ATP5MC3 ATP5MG ATP5MJ ATP5PB ATP5PD
ATP5PF ATP5PO ATP6AP1 ATP6AP1L ATP6AP2 ATP6V0A1 ATP6V0B ATP6V0C ATP6V0D1 ATP6V0D2 ATP6V1A ATP6V1B1 ATP6V1C1 ATP6V1C2 ATP6V1D ATP6V1E1 ATP6V1F ATP6V1G1 ATP6V1G2-DDX39B ATP6V1G3 ATP6V1H ATP7A ATP7B ATP8A1 ATP8A2
ATP8B1 ATP8B2 ATP8B3 ATP8B4 ATP8B5P ATP9B ATPAF2 ATRAID ATRIP ATRN ATRNL1 ATRX ATXN1 ATXN10 ATXN1L ATXN2 ATXN2L ATXN3 ATXN7 ATXN7L1 ATXN7L2 ATXN7L3 ATXN8OS AUH AUNIP
AUP1 AURKAIP1 AURKC AUTS2 AVEN AVL9 AVPI1 AVPR1A AWAT1 AWAT2 AXDND1 AXIN2 AXL AZI2 B3GALNT1 B3GALNT2 B3GALT1 B3GALT2 B3GALT4 B3GALT5 B3GAT1 B3GAT1-DT B3GAT2 B3GAT3 B3GLCT
B3GNT1 B3GNT2 B3GNT5 B3GNT6 B3GNT7 B3GNT8 B4GALNT1 B4GALNT3 B4GALT1 B4GALT2 B4GALT3 B4GALT4 B4GALT5 B4GALT6 B4GALT7 B9D1 BAALC BABAM1 BABAM2 BACE1 BACE2 BACH1 BACH2 BAD BAG1
BAG2 BAG3 BAG6 BAGE BAHCC1 BAHD1 BAIAP2 BAIAP2L2 BAIAP3 BAMBI BANCR BANF1 BANF2 BANK1 BANP BAP1 BARD1 BARHL1 BARHL2 BARX1 BARX2 BASP1 BASP1-AS1 BATF BATF3
BAX BAZ1A BAZ2A BAZ2B BBLN BBOF1 BBOX1 BBS12 BBS2 BBS4 BBS5 BBS7 BBS9 BBX BCAM BCAN BCAP31 BCAR3 BCAS1 BCAS2 BCAS3 BCAS4 BCAT2 BCCIP BCDIN3D
BCDIN3D-AS1 BCHE BCKDHB BCL11A BCL11B BCL2 BCL2A1 BCL2L1 BCL2L10 BCL2L13 BCL2L14 BCL2L15 BCL2L2 BCL6 BCL6B BCL7A BCL7B BCL7C BCL9 BCLAF3 BCO2 BCOR BCORL1 BCR BCRP3
BCS1L BCYRN1 BDH1 BDH2 BDKRB2 BDNF-AS BDP1 BEAN1 BEND2 BEND3 BEND4 BEND5 BEST1 BEST2 BEST3 BET1 BEX1 BEX2 BEX3 BEX4 BEX5 BFAR BFSP1 BFSP2 BGLAP
BGN BHLHA9 BHLHE23 BHLHE41 BHMT BHMT2 BICC1 BICD1 BICDL1 BICDL2 BICRAL BID BIK BIN3 BIRC2 BIRC3 BIRC6 BIVM BKGD BLID BLK BLMH BLNK BLOC1S1 BLOC1S1-RDH5
BLOC1S3 BLOC1S5-TXNDC5 BLOC1S6 BLTP1 BLTP2 BLVRB BLZF1 BMAL1 BMAL2 BMERB1 BMF BMP1 BMP10 BMP2K BMP3 BMP4 BMP6 BMP7 BMP8A BMP8B BMPER BMPR1A BMPR1B BMPR2 BMX
BNC2 BNIP1 BNIP2 BNIP3L BNIP5 BOC BOD1L1 BOK BOLA1 BOLA2 BOLA3-DT BORA BORCS6 BORCS8 BPESC1 BPGM BPI BPIFA1 BPIFA4P BPIFB1 BPIFB2 BPIFB3 BPIFB4 BPIFC BPNT2
BPTF BRAF BRAT1 BRCA2 BRCC3 BRD2 BRD3 BRD4 BRD7 BRD8 BRD9 BRDT BRI3BP BRICD5 BRIP1 BRIX1 BRK1 BRME1 BRMS1 BRMS1L BRPF1 BRPF3 BRS3 BRSK1 BRSK2
BRWD1 BRWD1-AS1 BSCL2 BSDC1 BSG BSN BSN-DT BSND BSPRY BST2 BSX BTAF1 BTBD1 BTBD10 BTBD16 BTBD17 BTBD19 BTBD3 BTBD7 BTBD8 BTC BTD BTF3 BTF3L4 BTG1
BTG2 BTG3 BTG4 BTK BTN1A1 BTN2A1 BTN2A2 BTNL2 BTRC BUB1 BUB1B BUB3 BUD13 BYSL BZW1 BZW2 C10orf105 C10orf62 C10orf71 C10orf90 C11orf16 C11orf24 C11orf42 C11ORF48 C11orf65
C11orf68 C11orf71 C11orf87 C11orf91 C11orf96 C12orf42 C12orf60 C12orf71 C12orf75 C13orf42 C14orf119 C14orf132 C14orf180 C14orf93 C15orf32 C15orf40 C15orf61 C16orf46 C16orf54 C16orf78 C16orf86 C16orf90 C16orf96 C17orf58 C17orf75
C17orf78 C18orf32 C18orf54 C18orf63 C19orf38 C19orf67 C19orf81 C1D C1GALT1 C1GALT1C1 C1orf105 C1orf115 C1orf116 C1orf146 C1orf167 C1orf21 C1orf210 C1orf220 C1orf226 C1orf50 C1orf53 C1orf54 C1orf74 C1orf94 C1QB
C1QBP C1QC C1QL1 C1QL2 C1QL4 C1QTNF1 C1QTNF12 C1QTNF2 C1QTNF4 C1QTNF6 C1QTNF7 C1R C1RL C1S C2 C20orf141 C20orf173 C20orf204 C20orf96 C21orf58 C22orf15 C22orf46P C2CD2 C2CD2L C2CD3
C2CD4B C2CD4D C2CD5 C2orf15 C2orf42 C2orf66 C2orf68 C2orf69 C2orf72 C2orf76 C2orf78 C2orf80 C2orf81 C3orf18 C3orf36 C3orf38 C3orf49 C3orf52 C3orf62 C3orf70 C3orf80 C3orf85 C3P1 C4A C4BPA
C4BPB C4B_2 C4orf17 C4orf33 C4orf51 C5 C5AR1 C5AR2 C5orf15 C5orf24 C5orf34 C5orf46 C5orf47 C5orf58 C5orf63 C6 C6orf118 C6orf136 C6orf141 C6orf15 C6orf47 C6orf89 C7 C7orf25 C7orf33
C7orf57 C8A C8orf34 C8orf48 C8orf58 C8orf74 C8orf76 C9orf153 C9orf50 C9orf57 C9orf78 C9orf85 CA1 CA10 CA13 CA14 CA2 CA3 CA4 CA5BP1 CA6 CA7 CA8 CAB39 CAB39L
CABCOCO1 CABIN1 CABLES1 CABP1 CABP2 CABP4 CABP7 CABYR CACFD1 CACHD1 CACNA1A CACNA1B CACNA1C CACNA1C-AS1 CACNA1C-AS4 CACNA1C-IT3 CACNA1D CACNA1E CACNA1G CACNA1G-AS1 CACNA1I CACNA1S CACNA2D3 CACNA2D3-AS1 CACNA2D4
CACNB1 CACNB2 CACNB3 CACNB4 CACNG2 CACNG3 CACNG4 CACNG5 CACTIN-AS1 CACYBP CAD CADM1 CADM2 CADM3 CADM4 CADPS CADPS2 CAGE1 CALB1 CALB2 CALCA CALCB CALCOCO1 CALCOCO2 CALCR
CALCRL CALD1 CALHM1 CALHM2 CALHM3 CALHM4 CALHM5 CALHM6 CALM1 CALM2 CALML3 CALML5 CALML6 CALN1 CALR CALU CAMK1D CAMK1G CAMK2A CAMK2B CAMK2D CAMK2G CAMK2N1 CAMK2N2 CAMK4
CAMKK1 CAMKK2 CAMP CAMTA1 CAMTA2 CAND1 CAND2 CANX CAP1 CAP2 CAPG CAPN1 CAPN10 CAPN11 CAPN13 CAPN14 CAPN3 CAPN5 CAPN6 CAPN8 CAPN9 CAPNS1 CAPNS2 CAPRIN2 CAPS2
CAPSL CAPZA2 CAPZA3 CAPZB CARD10 CARD14 CARD18 CARD19 CARD9 CARHSP1 CARINH CARM1 CARMIL1 CARMIL3 CARMN CARNMT1 CARNS1 CARTPT CASC3 CASD1 CASK CASKIN2 CASP1 CASP12 CASP16P
CASP2 CASP4 CASP6 CASP8 CASP8AP2 CASP9 CASQ1 CASQ2 CAST CASTOR1 CASTOR3P CASZ1 CAT CATSPER1 CATSPER2 CATSPER4 CATSPERB CATSPERE CATSPERG CATSPERT CAV1 CAV2 CAV3 CAVIN1 CAVIN3
CAVIN4 CBFA2T2 CBFA2T3 CBFB CBL CBLB CBLIF CBLL1 CBLN1 CBLN2 CBR1 CBR3 CBR3-AS1 CBR4 CBX1 CBX2 CBX3P2 CBX4 CBX6 CBX8 CBY3 CC2D1A CC2D1B CC2D2A CC2D2B
CCAT1 CCDC102A CCDC102B CCDC110 CCDC116 CCDC12 CCDC120 CCDC124 CCDC13 CCDC13-AS1 CCDC134 CCDC136 CCDC14 CCDC140 CCDC141 CCDC142 CCDC146 CCDC148 CCDC149 CCDC15 CCDC150 CCDC158 CCDC159 CCDC162P CCDC163
CCDC166 CCDC169 CCDC171 CCDC172 CCDC174 CCDC175 CCDC178 CCDC179 CCDC18 CCDC180 CCDC181 CCDC190 CCDC191 CCDC196 CCDC198 CCDC200 CCDC24 CCDC25 CCDC26 CCDC27 CCDC28A CCDC28B CCDC3 CCDC30 CCDC32
CCDC33 CCDC34 CCDC39 CCDC40 CCDC43 CCDC47 CCDC51 CCDC54 CCDC57 CCDC60 CCDC61 CCDC62 CCDC63 CCDC66 CCDC70 CCDC71 CCDC73 CCDC77 CCDC78 CCDC80 CCDC81 CCDC82 CCDC85A CCDC85C CCDC86
CCDC87 CCDC88A CCDC88B CCDC88C CCDC9 CCDC91 CCDC92 CCDC93 CCDC97 CCDC9B CCER1 CCHCR1 CCK CCKAR CCKBR CCL1 CCL11 CCL13 CCL14 CCL15 CCL15-CCL14 CCL16 CCL17 CCL18 CCL19
CCL2 CCL20 CCL22 CCL25 CCL27 CCL4 CCL4L2 CCL5 CCL7 CCM2 CCM2L CCN1 CCN2 CCN3 CCNA2 CCNB1IP1 CCNB3 CCNC CCND1 CCND2 CCND3 CCNE1 CCNE2 CCNF CCNG1
CCNG2 CCNH CCNI2 CCNJL CCNK CCNL1 CCNO CCNQ CCNT2 CCNY CCNYL1 CCR1 CCR10 CCR2 CCR3 CCR4 CCR5 CCR6 CCR7 CCR9 CCRL2 CCS CCSER1 CCSER2 CCT2
CCT3 CCT5 CCT6A CCT6A3P CCT6B CCT7 CCT8 CCZ1 CD109 CD14 CD151 CD160 CD163 CD164L2 CD19 CD1A CD1B CD1C CD1D CD1E CD2 CD200 CD200R1 CD200R1L CD207
CD22 CD244 CD247 CD248 CD27 CD274 CD276 CD2AP CD300A CD300LD CD300LF CD320 CD34 CD36 CD3D CD3E CD3G CD4 CD40 CD44 CD46 CD47 CD48 CD5 CD52
CD53 CD55 CD58 CD59 CD5L CD6 CD63 CD68 CD69 CD7 CD72 CD74 CD79A CD79B CD80 CD81 CD82 CD83 CD86 CD8A CD8B CD9 CD96 CDA CDADC1
CDAN1 CDC123 CDC14A CDC14B CDC16 CDC20 CDC23 CDC25B CDC25C CDC26 CDC37L1 CDC40 CDC42BPA CDC42BPB CDC42BPG CDC42EP1 CDC42EP2 CDC42EP3 CDC42SE2 CDC45 CDC5L CDC7 CDC73 CDCA2 CDCA3
CDCA5 CDCA7L CDCP1 CDCP2 CDH1 CDH10 CDH11 CDH12 CDH13 CDH15 CDH18 CDH19 CDH2 CDH20 CDH22 CDH23 CDH24 CDH26 CDH3 CDH4 CDH5 CDH6 CDH7 CDH8 CDH9
CDHR1 CDHR2 CDHR3 CDHR4 CDHR5 CDIN1 CDIPT CDIPTOSP CDK1 CDK10 CDK11B CDK12 CDK13 CDK14 CDK15 CDK16 CDK18 CDK2 CDK20 CDK2AP1 CDK2AP2 CDK3 CDK5 CDK5R2 CDK5RAP1
CDK5RAP2 CDK8 CDK9 CDKAL1 CDKL1 CDKL3 CDKL5 CDKN1A CDKN2AIP CDKN2B CDKN2B-AS1 CDKN2C CDKN2D CDO1 CDON CDPF1 CDR1 CDR3 CDRT4 CDRT7 CDS1 CDS2 CDSN CDV3 CDX2
CDX4 CDYL CDYL2 CEACAM1 CEACAM4 CEACAM7 CEBPA CEBPB CEBPE CEBPG CECR2 CECR3 CELA1 CELA2A CELA3A CELA3B CELF2 CELF2-AS2 CELF3 CELF4 CELF5 CELF6 CELSR2 CELSR3 CENATAC
CEND1 CENPB CENPF CENPH CENPI CENPK CENPL CENPM CENPN CENPP CENPT CENPW CEP112 CEP120 CEP126 CEP128 CEP15 CEP152 CEP164 CEP170 CEP170P1 CEP19 CEP192 CEP20 CEP250
CEP290 CEP295 CEP350 CEP41 CEP44 CEP57 CEP57L1 CEP63 CEP68 CEP70 CEP76 CEP78 CEP85 CEP85L CEP89 CEP95 CEP97 CEPT1 CER1 CERCAM CERKL CERNA1 CERS2 CERS3 CERS4
CERS5 CERS6 CERT1 CES1 CES3 CES4A CETN1 CETN2 CETP CFAP119 CFAP126 CFAP141 CFAP144 CFAP157 CFAP161 CFAP206 CFAP20DC CFAP263 CFAP298 CFAP299 CFAP47 CFAP54 CFAP65 CFAP68 CFAP70
CFAP73 CFAP77 CFAP91 CFAP92 CFAP95 CFAP96 CFAP97D1 CFB CFDP1 CFH CFHR4 CFI CFL1P1 CFLAR CFP CFTR CGAS CGB3 CGB7 CGGBP1 CGN CGNL1 CGRRF1 CH25H CHAC1
CHAC2 CHAD CHAF1A CHAMP1 CHAT CHCHD10 CHCHD3 CHCHD4 CHCHD5 CHCHD6 CHCHD7 CHCT1 CHD1L CHD2 CHD3 CHD6 CHD7 CHD8 CHD9 CHDH CHEK1 CHEK2 CHERP CHGB CHI3L1
CHI3L2 CHIA CHIAP2 CHIC1 CHIT1 CHKB CHKB-DT CHL1 CHLSN CHML CHMP1B CHMP2A CHMP2B CHMP4A CHMP4B CHMP4C CHMP5 CHN1 CHN2 CHORDC1 CHP2 CHPT1 CHRD CHRDL1 CHRDL2
CHRFAM7A CHRM1 CHRM2 CHRM3 CHRM4 CHRM5 CHRNA10 CHRNA2 CHRNA6 CHRNA7 CHRNA9 CHRNB1 CHRNB2 CHRNB3 CHRNB4 CHRND CHRNE CHST1 CHST11 CHST12 CHST13 CHST14 CHST15 CHST3 CHST4
CHST6 CHST7 CHST8 CHST9 CHSY1 CHSY3 CHTF18 CHTOP CHUK CHURC1 CHURC1-FNTB CIAO1 CIAO2A CIAO3 CIAPIN1 CIB4 CIBAR1 CIBAR1-DT CIC CIDEA CIDEC CIITA CILK1 CIMAP1C CIMAP2
CIMAP3 CIMIP2A CIMIP2B CIMIP6 CINP CIP2A CIRBP CIRBP-AS1 CIROZ CISD1 CISD2 CISD3 CISH CITED1 CITED2 CITED4 CIZ1 CKAP5 CKLF CKLF-CMTM1 CKM CKMT1A CKMT1B CKMT2 CKS1B
CLASP1 CLASP2 CLASRP CLBA1 CLCA2 CLCA3P CLCC1 CLCN1 CLCN2 CLCN4 CLCN5 CLCN6 CLCN7 CLCNKA CLCNKB CLDN10 CLDN10-AS1 CLDN11 CLDN12 CLDN14 CLDN15 CLDN16 CLDN17 CLDN18 CLDN2
CLDN20 CLDN23 CLDN25 CLDN3 CLDN4 CLDN5 CLDN7 CLDND1 CLEC10A CLEC11A CLEC12A CLEC12B CLEC14A CLEC16A CLEC17A CLEC18A CLEC18B CLEC18C CLEC19A CLEC1A CLEC2D CLEC2L CLEC3A CLEC3B CLEC4A
CLEC4D CLEC4G CLEC6A CLEC7A CLGN CLHC1 CLIC1 CLIC3 CLIC5 CLIC6 CLIP1 CLIP2 CLIP3 CLIP4 CLK2 CLK2P1 CLK3 CLK4 CLLU1 CLMN CLMP CLN6 CLNK CLOCK CLPP
CLPS CLPSL1 CLPSL2 CLPTM1 CLPX CLRN1 CLRN1-AS1 CLRN2 CLRN3 CLSTN3 CLTC CLTCL1 CLUH CLUL1 CLVS1 CLVS2 CLXN CMA1 CMAHP CMAS CMC1 CMIP CMPK1 CMPK2 CMSS1
CMTM1 CMTM2 CMTM4 CMTM7 CMTM8 CNBD1 CNBD2 CNBP CNDP1 CNDP2 CNEP1R1 CNGA2 CNGA3 CNGA4 CNGB1 CNIH2 CNIH3 CNIH4 CNKSR1 CNKSR2 CNMD CNN1 CNN2 CNN3 CNNM1
CNNM2 CNNM3 CNNM4 CNOT1 CNOT10 CNOT11 CNOT2 CNOT3 CNOT4 CNOT6 CNOT7 CNP CNPY1 CNPY2 CNR1 CNRIP1 CNST CNTFR CNTLN CNTN1 CNTN2 CNTN3 CNTN4 CNTN4-AS2 CNTN5
CNTN6 CNTNAP1 CNTNAP2 CNTNAP3 CNTNAP3B CNTNAP4 CNTRL CNTROB COA1 COA3 COA6 COA8 COASY COBL COBLL1 COCH COG2 COG3 COG4 COG5 COG8 COL11A2 COL12A1 COL13A1 COL14A1
COL15A1 COL16A1 COL17A1 COL18A1 COL18A1-AS2 COL19A1 COL1A1 COL1A2 COL21A1 COL22A1 COL23A1 COL24A1 COL25A1 COL26A1 COL27A1 COL28A1 COL2A1 COL3A1 COL4A1 COL4A2-AS1 COL4A3 COL4A5 COL4A6 COL5A1 COL5A2
COL5A3 COL6A1 COL6A3 COL6A4P1 COL6A4P2 COL6A5 COL6A6 COL8A1 COL9A1 COL9A2 COL9A3 COLEC10 COLEC12 COLGALT1 COLGALT2 COLQ COMMD1 COMMD3 COMMD3-BMI1 COMMD4 COMMD7 COMMD9 COMP COMT COPA
COPB1 COPB2 COPE COPG1 COPG2 COPRS COPS3 COPS4 COPS6 COPS7B COPZ1 COPZ2 COQ10A COQ10B COQ6 COQ8A COQ8B COQ9 CORIN CORO1B CORO2A CORO2B CORO6 CORO7 CORO7-PAM16
COX10 COX11 COX14 COX16 COX4I1 COX4I2 COX6B2 COX7A1 COX7A2 COX7A2L COX7C COX8C COXFA4L3 CP CPA1 CPA2 CPA3 CPA4 CPA6 CPAMD8 CPB1 CPB2 CPB2-AS1 CPD CPE
CPEB1 CPEB2 CPEB4 CPED1 CPLANE1 CPLX1 CPLX2 CPM CPNE2 CPNE3 CPNE4 CPNE5 CPNE6 CPNE8 CPNE9 CPO CPOX CPQ CPS1 CPS1-IT1 CPSF2 CPSF3 CPSF4L CPSF6 CPSF7
CPT1C CPT2 CPXM2 CPZ CR1 CR2 CRABP1 CRABP2 CRACD CRACDL CRADD CRAMP1 CRAT CRB1 CRB2 CRB3 CRBN CRCT1 CREB1 CREB3 CREB3L1 CREB3L2 CREB3L4 CREB5 CREBL2
CREBRF CREG1 CRELD1 CREM CRH CRHBP CRHR1 CRHR2 CRIP2 CRIP3 CRIPT CRISPLD1 CRISPLD2 CRK CRLF1 CRLF3 CRNDE CRNKL1 CROCC CROT CRP CRTAC1 CRTAM CRTAP CRTC1
CRTC2 CRTC3 CRX CRY1 CRY2 CRYAA CRYAB CRYBA1 CRYBA2 CRYBB1 CRYBB2 CRYBB2P1 CRYBG1 CRYBG2 CRYGB CRYGC CRYGN CRYGS CRYL1 CRYM CRYZL1 CS CSAD CSDC2 CSDE1
CSE1L CSF1 CSF1R CSF2 CSF2RB CSF3 CSF3R CSGALNACT1 CSH1 CSH2 CSHL1 CSK CSKMT CSMD1 CSMD2 CSMD3 CSN1S1 CSN1S2BP CSN3 CSNK1A1 CSNK1A1P1 CSNK1D CSNK1E CSNK1G1 CSNK1G3
CSNK2A1 CSNK2A2 CSNK2A3 CSPG4 CSPP1 CSRNP1 CSRNP2 CSRNP3 CSRP1 CSRP2 CSRP3 CST11 CST13P CST3 CST5 CST6 CST7 CST8 CSTA CSTF1 CSTF2T CSTF3 CSTF3-DT CSTPP1 CT62
CTAGE1 CTC1 CTCF CTCFL CTDSP1 CTDSP2 CTDSPL CTF1 CTHRC1 CTIF CTLA4 CTNNA1 CTNNA2 CTNNA3 CTNNAL1 CTNNB1 CTNNBIP1 CTNNBL1 CTNND1 CTNND2 CTNS CTPS1 CTPS2 CTRB2 CTRC
CTSB CTSC CTSF CTSH CTSK CTSZ CTTN CTTNBP2NL CTU2 CTXN1 CTXN2 CTXN3 CUBN CUEDC2 CUL1 CUL2 CUL3 CUL5 CUL9 CUTA CUX1 CUX2 CUZD1 CWC15 CWC22
CWC25 CWC27 CWF19L1 CX3CR1 CXADR CXCL1 CXCL10 CXCL11 CXCL12 CXCL13 CXCL14 CXCL17 CXCL2 CXCL6 CXCR1 CXCR2 CXCR3 CXCR5 CXCR6 CXorf38 CXorf65 CXorf66 CXXC1 CXXC5 CYB561D2
CYB5B CYB5D1 CYB5D2 CYB5R1 CYB5R2 CYBA CYBB CYBC1 CYBRD1 CYCSP52 CYFIP1 CYFIP2 CYLC1 CYLC2 CYLD CYMP CYP11A1 CYP17A1 CYP19A1 CYP1A1 CYP1B1 CYP1B1-AS1 CYP20A1 CYP21A2 CYP26A1
CYP26B1 CYP26C1 CYP27A1 CYP27B1 CYP2A13 CYP2A7 CYP2B6 CYP2C18 CYP2C19 CYP2C9 CYP2D6 CYP2G1P CYP2J2 CYP2R1 CYP2U1 CYP2W1 CYP3A7-CYP3A51P CYP46A1 CYP4A11 CYP4B1 CYP4F12 CYP4F2 CYP4F22 CYP4F3 CYP4F8
CYP4V2 CYP4X1 CYP7A1 CYRIB CYS1 CYSTM1 CYTH1 CYTH2 CYTH4 CYTL1 CYYR1 DAAM1 DAAM2 DAB1 DAB2 DAB2IP DACH1 DACH2 DACT1 DACT3-AS1 DAD1 DAG1 DAGLA DAO DAOA
DAOA-AS1 DAPK1 DAPK2 DAPL1 DAPP1 DARS1 DAW1 DAXX DAZAP2 DAZL DBF4 DBF4B DBH DBI DBIL5P DBIL5P2 DBN1 DBNDD2 DBNL DBP DBX1 DBX2 DCAF10 DCAF11 DCAF12
